Organism: Homo sapiens
Source: MSigDB 2026.2.Hs, GO biological process

Members (16):
CD36, ENPP7, AKR1C1, LIMA1, ABCG8, NPC1, NPC1L1, SOAT2, PNLIP, CYP8B1, ASAH2, LPCAT3, CEL, LDLR, ABCG5, PNLIPRP2

Set: GOBP_LIPID_DIGESTION
lipid digestion
Exact source: GO:0044241
